GO term: UDP-N-acetylglucosamine-dolichyl-phosphate N-acetylglucosaminephosphotransferase activity
Species: Dictyostelium discoideum
Database: Gene Ontology annotations
Description: Catalysis of the reaction: UDP-N-acetyl-D-glucosamine + dolichyl phosphate = UMP + N-acetyl-D-glucosaminyl-diphosphodolichol.
Identifier: GO:0003975
Synonyms: UDP-N-acetylglucosamine-dolichyl-phosphate N-acetylglucosamine-1-phosphate transferase activity
Parent terms: is a phosphotransferase activity, for other substituted phosphate groups
Aspect: molecular function
Evidence codes: IBA biological aspect of ancestor; IEA electronic annotation; ISS sequence or structural similarity

Genes annotated directly (1):
- alg7: enables, IEA; ISS; IBA
